Disease: pontocerebellar hypoplasia type 2B
Species: Caenorhabditis elegans
Database: Alliance of Genome Resources disease annotations
Description: A severe pontocerebellar hypoplasia that is characterized by progressive microcephaly, clonus, dysphagia and failure to thrive, has material basis in autosomal recessive inheritance of mutation in the TSEN2 gene.
Identifier: DOID:0060268
Synonyms: PCH2B; TSEN2-RELATED CONDITION
Parent terms: is a autosomal recessive disease; is a pontocerebellar hypoplasia type 2
Evidence codes: IEA electronic annotation

Associated genes (1):
- tsen-2 (tRNA-intron lyase): implicated via orthology, IEA based on TSEN2 (Hsa)
